Organism: Mus musculus
Source: MSigDB 2026.2.Mm, Mammalian Phenotype Ontology

Members (43):
Ahctf1, Cdc45, Cdc73, Cdx2, Chek1, Chordc1, Cops2, Cops5, Dab2, Ezh2, Gadd45gip1, Gins1, Grb2, Hspa5, Kat8, Lin9, Mad2l1, Max, Mcm4, Med28, Mtor, Nbn, Ncapg2, Pelo, Pold1,
Prmt5, Prpf19, Psmd4, Ptpmt1, Rad51, Sbds, Serpinb5, Smarca5, Smarcb1, Taf10, Tardbp, Terf1, Thap11, Tsg101, Txn1, Zc3h4, Zfp24, Zfp830

Set: MP_ABSENT_INNER_CELL_MASS_PROLIFERATION
absence of expansion of the inner cell mass
Exact source: MP:0012114
